ZSCAN30 (Homo sapiens): relations recorded in curated interaction databases

ZSCAN30 interacts with DLG1 (IntAct) [PMID 24550280]; FRS3 (IntAct/BioGRID) [PMID 32296183]; H2AC4 (IntAct/BioGRID) [PMID 30021884]; H2AC8 (IntAct/BioGRID) [PMID 30021884]; H4C1 (BioGRID) [PMID 30804502]; H4C11 (BioGRID) [PMID 30804502]; H4C12 (BioGRID) [PMID 30804502]; H4C13 (BioGRID) [PMID 30804502]; H4C14 (BioGRID) [PMID 30804502]; H4C15 (BioGRID) [PMID 30804502]; H4C16 (BioGRID) [PMID 30804502]; H4C2 (BioGRID) [PMID 30804502]; H4C3 (BioGRID) [PMID 30804502]; H4C4 (BioGRID) [PMID 30804502]; H4C5 (BioGRID) [PMID 30804502]; H4C6 (BioGRID) [PMID 30804502]; H4C8 (BioGRID) [PMID 30804502]; H4C9 (BioGRID) [PMID 30804502]; RGS3 (IntAct/BioGRID) [PMID 28514442]; RNPS1 (IntAct/BioGRID) [PMID 32296183]; ZKSCAN4 (IntAct/BioGRID) [PMID 32296183]; ZNF232 (IntAct/BioGRID) [PMID 28514442, 33961781]; ZNF397 (IntAct/BioGRID) [PMID 26186194, 28514442, 33961781]; ZNF444 (IntAct/BioGRID) [PMID 26186194, 28514442, 33961781]; ZNF446 (IntAct/BioGRID) [PMID 29892012, 32296183].
ZSCAN30 interacts with ZSCAN20 (IntAct/BioGRID) [PMID 26186194, 28514442, 33961781]; ZSCAN21 (BioGRID) [PMID 33961781]; ZSCAN23 (BioGRID) [PMID 33961781]; ZSCAN32 (IntAct/BioGRID) [PMID 26186194, 28514442, 33961781].